purine nucleotide transport
Homo sapiens, Gene Ontology annotations

The directed movement of a purine nucleotide, any compound consisting of a purine nucleoside esterified with (ortho)phosphate, into, out of or within a cell.

Identifier: GO:0015865
Parent terms: is a nucleotide transport
Child terms with annotated genes: guanine nucleotide transport (11); purine ribonucleotide transport (33); adenine nucleotide transport (37)
Aspect: biological process
Evidence codes: IDA direct assay

Genes annotated directly (2):
- ABCC11 (ATP binding cassette subfamily C member 11): involved in, IDA PMID:12764137; IDA PMID:15537867
- ABCC5 (ATP binding cassette subfamily C member 5): involved in, IDA (occurs in basal plasma membrane; occurs in epithelial cell; has input mercaptopurine; part of xenobiotic transport) PMID:10840050

Further genes annotated to more specific terms (36):
SLC17A9 ADCY10 SLC25A23 SLC25A51 SLC35B2 LRRC8A SLC25A53 ANKH SLC25A4 SLC25A41 SLC25A47 SLC25A5 SLC25A42 SLC25A17 CALHM6 SLC25A24 ABCC6 SLC19A1 SLC25A6 LRRC8E SLC35B1 CALHM2 SLC25A25 LRRC8C SLC46A2
CALHM3 SHOC2 SLC35B3 PANX1 SLC25A52 CR1 SLC25A31 CD47 ABCC4 CALHM1 LRRC8B
